Organism: Caenorhabditis elegans
Source: WormEnrichr library GO Biological Process 2018
Set type: genes annotated to a Gene Ontology biological process

Genes (46):
- cpr-9 (Peptidase C1A papain C-terminal domain-containing protein)
- C32B5.13 (Peptidase C1A papain C-terminal domain-containing protein)
- cul-3 (Cullin family profile domain-containing protein;Cullin neddylation domain-containing protein;Cullin-3)
- Y113G7B.15 (Pept_C1 domain-containing protein)
- F49E10.4 (Mitochondria-eating protein)
- Y70C5C.1 (Insulin-degrading enzyme)
- mel-26 (Protein maternal effect lethal 26;Protein roadkill)
- cpr-2 (Peptidase C1A papain C-terminal domain-containing protein)
- ctsa-4.1 (Serine carboxypeptidase ctsa-4.1)
- lgmn-1 (legumain)
- F15D4.4 (Peptidase C1A papain C-terminal domain-containing protein)
- ctsa-2 (Carboxypeptidase)
- ppt-1 (Palmitoyl-protein thioesterase 1)
- W07B8.4 (Peptidase C1A papain C-terminal domain-containing protein)
- cpr-6 (Cathepsin B-like cysteine proteinase 6)
- cpr-3 (Cathepsin B-like cysteine proteinase 3)
- ctsa-1.2 (Serine carboxypeptidase ctsa-1.2)
- cpz-2 (cathepsin X)
- F44E7.4 (Insulin-degrading enzyme)
- R09F10.1 (Papain family cysteine protease)
- K02E7.10 (Peptidase C1A papain C-terminal domain-containing protein)
- Y71H2AR.2 (Peptidase C1A papain C-terminal domain-containing protein)
- tag-196 (Cathepsin F)
- tag-329 (Cysteine proteinase)
- ctsa-3.2 (Serine carboxypeptidase ctsa-3.2)
- cpr-1 (Gut-specific cysteine proteinase)
- Y32F6A.5 (Retinoid-inducible serine carboxypeptidase)
- F26E4.3 (putative peptidase C1-like protein F26E4.3)
- C32B5.7 (Peptidase C1A papain C-terminal domain-containing protein)
- cpr-5 (Cathepsin B-like cysteine proteinase 5)
- ctsa-3.1 (Serine carboxypeptidase ctsa-3.1)
- R07E3.1 (Papain family cysteine protease;Pept_C1 domain-containing protein)
- Y65B4A.2 (Peptidase C1A papain C-terminal domain-containing protein)
- cpr-8 (Peptidase C1A papain C-terminal domain-containing protein)
- Y71H2AM.25 (Peptidase C1A papain C-terminal domain-containing protein)
- Y40H7A.10 (Cathepsin L-like proteinase)
- Y51A2D.1 (Pept_C1 domain-containing protein)
- C28F5.4 (pseudo)
- ctsa-1.1 (Serine carboxypeptidase ctsa-1.1)
- cpr-4 (Cathepsin B-like cysteine proteinase 4)
- C02G6.2 (Insulin-degrading enzyme)
- Y16B4A.2 (Carboxypeptidase)
- F32H5.1 (Peptidase C1A papain C-terminal domain-containing protein)
- cpl-1 (Cathepsin L-like)
- cpz-1 (Cathepsin Z-1)
- Y51A2D.8 (Cysteine proteinase)

Set: cellular protein catabolic process (GO:0044257)
